Gene list: lateral wings of the dorsal raphe nucleus
Species: Mus musculus
Database: Enrichr library Allen Brain Atlas
Set type: genes expressed above or below the brain average in a brain structure
Resource: http://www.brain-map.org/

Up-regulated or higher (301):
A1bg, Ache, Adamts16, Adh4, Adss1, Agpat4, Agr3, Agtr2, Akr1b10, Aldh1a3, Aldh1l1, Aldh5a1, Alkbh2, Ampd3, Ankrd34a, Anks3, As3mt, Asl, Asnsd1, Atad3a, Atf3, Atg16l2, Atg2b, Atoh1, Aurka,
Bbs5, Brd1, C14ORF119, C14ORF166, C2ORF72, Cabp4, Calcr, Camp, Carmil3, Casp9, Castor2, Ccdc138, Ccdc89, Ccdc97, Ccl28, Cd180, Cd83, Cdh22, Cdh23, Cdhr2, Cgref1, Chaf1b, Chchd4, Chek1, Chrna5,
Clcn5, Clcn6, Clcnkb, Clptm1, Clrn3, Col11a1, Col1a2, Cpa5, Crip3, Cryba2, Crybg2, Csgalnact2, Csta1, Ctbp2, Cthrc1, Cul4b, Cxcl2, Cyp2s1, Dach1, Dand5, Ddc, Ddx31, Ddx39a, Cr2, Dennd3,
Dgkq, Dis3, Disp1, Dap3, Dll1, Dusp10, Elovl6, En1, Ero1a, Exd1, Fah, Fan1, Fbxo3, Fcgrt, Ffar3, Fgd5, Flt3l, G6pc3, Gabpa, Gabpb1, Gadd45gip1, Galnt1, Galnt4, Galntl5, Gcc1,
Gch1, Glb1, Glra2, Gpc5, Gpr101, Gpr75, Gtpbp4, Gyg1, H2bc7, Hcrtr1, Hdac6, Hk1, Hmgcll1, Hpf1, Hs6st2, Hsf5, Ibsp, Igsf6, Il1r1, Il20ra, Invs, Iqch, Irx1, Irx4, Isca2,
Itgad, Kcnh8, Kcnk7, KIAA0391, Klf6, Klhdc10, Krt4, Lhx4, Lin7c, Lin9, Lmo1, LOC102288414, Lpcat1, Lrrc34, Lrrc46, Lrrc47, Lrrn4cl, Lta4h, Lyrm4, Mafk, Maoa, Maob, Map3k8, Mapk1ip1l, Ebf3,
Marchf3, Mastl, Mier1, Mospd2, Mrgprd, Mrm1, Mrpl22, Mrpl35, Msgn1, Mtg1, Mvk, Myl2, Nags, Nbr1, Ncam1, Ncoa7, Ndn, Ndp, Nol7, Nsfl1c, Nsmaf, Nudt21, Ocm, Odf4, Or2b11,
Or8i2, Ormdl1, Osbpl9, Ovgp1, P2rx5, Pafah1b3, Pak1ip1, Paqr5, Pax5, Pcdhac1, Pcdhb16, Pcdhb6, Pdilt, Pelo, Pgghg, Pgm1, Phb1, Phox2a, Pkd2l1, Pkp4, Plce1, Pnma5, Pnoc, Ppm1n, Prkra,
Prodh2, Psmd1, Psme1, Psmg1, Ptchd1, Ptov1, Ptpn11, Pygm, Rab34, Rbl2, Rbpms2, Rcan3, Rfxank, Rgs2, Rhag, Rhoc, Rit2, Rnase1, Rnf170, Rnh1, Rpl12, Rps17, Rragb, Rrm2, Rrm2b,
Rsph14, S100a10, S100a9, Sanbr, Scarb2, Sdad1, Sec24a, Selenon, Setd4, Sgpp2, Shkbp1, Slc10a2, Slc10a4, Slc17a8, Slc18a2, Slc18a3, SLC22A25, Slc23a3, Slc30a9, Sat2, Slc5a7, Slc66a2, Slc6a2, Slc6a4, Slc7a10,
Slfnl1, Snapc5, Snrpd3, Sntb1, Snx32, Spg7, Ston2, Sufu, Tada2b, Tarm1, Tbc1d9b, Tc2n, Thada, Tjap1, Tln1, Tm9sf4, Tmem154, Tmem192, Tmem209, Tmem61, Tmem67, Tmem89, Tmem94, Tonsl, Tph2,
Tra2b, Trim14, Trim66, Tubgcp3, Uap1l1, Ube2v2, Ubqln2, Uck1, Ugdh, Usp39, Vegfb, Vhl, Vps33b, Vsx2, Wnt16, Wsb1, Xrcc3, Xrra1, Xtbd1, Ywhaz, Zcchc17, Zfhx3, Zfp622, Zfp628, Zfp689,
ZNF398

Down-regulated or lower (300):
Itk, Pcif1, Cstf2t, Sp6, Pi4k2b, CST9L, Serpinb2, Adamts15, Tex101, Prelid2, Ska1, Maml3, TPD52L3, Atp10b, Ccdc148, Fam98a, C6ORF211, C9ORF50, Mrgprx3-ps, C12ORF66, Ggh, Ugt2a3, C2, Fgf5, Jrk,
Fbp1, Acot1, Frat2, Tox3, Tmem181a, Tnni2, Krt8, Pkhd1, Rassf9, Lsm11, Prmt6, C1ORF146, Hal, Iqce, Prss23, Il18rap, Proz, Tnfsf15, Papolb, C11ORF24, C1ORF53, Arl9, Barhl1, DAZ2, St6gal1,
Orc5, Slc66a1, Slc38a11, Il34, Mybpc2, Jmjd8, Htra4, Il18, Adh7, Apoa4, Cyp20a1, Csf3, Mocs3, Slc4a1ap, Icam2, Sh3tc1, Sult1b1, Slc16a7, Evx2, Zbtb8a, Nalcn, Pou1f1, Hnrnpa2b1, Ly6g5c, Rnase10,
Esrp2, Npbwr1, Lrrc30, Rbp3, Myh3, Tssk2, Metrnl, Rdh5, Nlrx1, ZNF705A, Pard3b, Hsd3b1, Ankar, Ccdc14, Dek, Dnaaf19, Ripk1, Dnajc19, Adam18, Islr, Ppat, Itgb3bp, Usp43, Dppa4, PCDHGB3,
Ddb2, Lum, Rptn, Areg, Sgce, Dnajb11, Foxh1, Arsk, Slc4a1, Asb17, Dbf4, Dpep1, C19ORF25, Dcxr, Hrh4, Pipox, Ebp, Kcnk15, Lcn12, Cuzd1, Fgl2, Ankrd22, Slc44a3, Fancb, Trdn,
Parp9, Cdc20, Klf10, Zdhhc12, Fbp2, Vps13c, Rfc4, Smpx, Rnase11, Mdfic, Satl1, Cd320, OR8H1, Tmem202, Guca1a, Tlr6, Sh2d4b, Asb10, Lcn8, Ube2w, Ggn, Apof, ZNF778, Gpx6, Hoxb3,
Eif4ebp2, Gprasp3, Cd7, Rcn3, Gcnt3, Ncstn, Bhlha15, Spata1, Alkbh1, Dctpp1, Fscn3, Ctsw, Rgr, Pdzrn3, Crip1, CXORF57, C15ORF48, Pla2r1, Gk, C9ORF152, Tssk3, Ap4m1, Hycc1, Trdmt1, Calhm4,
Cox7a1, Oc90, Calml4, Qrfp, Hk3, LOC100129520, Socs6, Lyg1, Cchcr1, Mgam, Il24, Cenpt, Clhc1, Slc30a1, Clca2, Sftpa1, Prnd, Dpt, Serpina10, Emcn, Aqr, Napepld, Eaf2, Slurp1, Mfap4,
Alpi, Prkab1, Ppp1r3a, Blvrb, Oxgr1, Adi1, Tmem101, Grap2, Pdzk1, Sumo3, Il1a, Acvr1c, Mgst1, Nanp, Mab21l3, Or6b1, Itgae, Spag8, Egfr, Ccrl2, Lyrm2, Tmprss11f, Asxl3, C11ORF91, Htr6,
Aif1l, Actn2, Slc17a3, Sptlc3, F2, Slc39a8, Pola1, UGT1A4, Tex13b, Zfp422, Cd96, Pxk, Or13g1, Tmem220, Nipal1, Krt36, Crabp1, Ppp1r42, C9ORF173, F10, Rnase4, Neurl3, Cip2a, UGT2B10, Gdf9,
Ttc22, Mpg, Cmtm7, Tnfrsf11b, Card11, Mpzl2, Retn, Tdrd3, Arhgap10, Axin2, Rnaseh2b, Cdca7, Phkg1, Insrr, Il2rb, Sdr9c7, Pip, Cd302, OR11A1, Inpp5d, Cfd, Acot12, Depdc1b, Lca5l, Lox,
Slc6a14, Dolk, Ecm2, Zkscan17, Antxrl, C6ORF201, Il31ra, Yipf4, Mrgprx2, Lap3, Igfbp1, Cldn6, Mob3a, Wdr41, Yipf7, Slc47a1, Chrng, Fam20a, Gmeb2, Tsga13, Icos, Mpo, Nmi, Zbtb37, CYP3A5
